microRNA set: T-helper 1 cell differentiation (GO:0045063)
Species: Homo sapiens
Database: miEAA, GO Annotations indirect mature

microRNAs (192):
hsa-miR-548ae-3p, hsa-miR-544b, hsa-let-7g-3p, hsa-miR-526b-3p, hsa-miR-4645-5p, hsa-miR-142-3p, hsa-miR-200a-3p, hsa-miR-4691-5p, hsa-miR-302d-5p, hsa-miR-548av-3p, hsa-miR-148a-3p, hsa-miR-642b-3p, hsa-miR-548u, hsa-miR-191-3p, hsa-miR-1281, hsa-miR-484, hsa-miR-22-3p, hsa-miR-193a-3p, hsa-miR-142-5p, hsa-miR-6878-3p, hsa-miR-372-3p, hsa-miR-4638-5p, hsa-miR-5193, hsa-miR-141-3p, hsa-miR-548a-3p,
hsa-miR-3177-5p, hsa-miR-6753-5p, hsa-miR-6792-3p, hsa-miR-92a-3p, hsa-miR-670-3p, hsa-miR-6809-5p, hsa-miR-219a-1-3p, hsa-miR-193b-3p, hsa-miR-4436a, hsa-miR-106a-5p, hsa-miR-452-3p, hsa-miR-520e-3p, hsa-miR-4699-3p, hsa-miR-302d-3p, hsa-miR-20b-5p, hsa-miR-21-5p, hsa-miR-5196-5p, hsa-miR-34a-5p, hsa-miR-4742-5p, hsa-miR-1237-3p, hsa-miR-302b-3p, hsa-miR-1248, hsa-miR-129-5p, hsa-miR-4252, hsa-miR-6790-3p,
hsa-miR-4744, hsa-miR-373-3p, hsa-miR-648, hsa-miR-3617-5p, hsa-miR-452-5p, hsa-miR-4324, hsa-miR-4668-5p, hsa-miR-548j-3p, hsa-miR-548f-3p, hsa-miR-548ah-3p, hsa-miR-1247-3p, hsa-miR-450b-5p, hsa-miR-6829-3p, hsa-miR-106b-5p, hsa-miR-520g-3p, hsa-miR-8084, hsa-miR-374c-3p, hsa-miR-548am-3p, hsa-miR-520b-3p, hsa-miR-891b, hsa-miR-6807-5p, hsa-miR-6821-3p, hsa-miR-577, hsa-miR-218-5p, hsa-miR-342-3p,
hsa-miR-548aj-3p, hsa-miR-148b-3p, hsa-miR-5000-3p, hsa-miR-3174, hsa-miR-548e-3p, hsa-miR-519d-3p, hsa-miR-5589-5p, hsa-miR-1307-3p, hsa-miR-512-3p, hsa-miR-106a-3p, hsa-miR-5590-3p, hsa-miR-1236-3p, hsa-miR-212-5p, hsa-miR-1183, hsa-miR-548ar-3p, hsa-miR-1976, hsa-let-7e-5p, hsa-miR-937-5p, hsa-miR-5702, hsa-miR-1913, hsa-miR-4673, hsa-miR-205-5p, hsa-miR-153-3p, hsa-miR-4733-3p, hsa-miR-4722-3p,
hsa-miR-5089-5p, hsa-miR-520d-3p, hsa-miR-571, hsa-miR-6890-3p, hsa-miR-302f, hsa-miR-4485-5p, hsa-miR-660-3p, hsa-miR-302b-5p, hsa-miR-595, hsa-miR-6515-3p, hsa-miR-6747-3p, hsa-miR-3680-3p, hsa-miR-4509, hsa-miR-520a-3p, hsa-miR-328-3p, hsa-miR-6798-5p, hsa-miR-302a-3p, hsa-miR-3677-5p, hsa-miR-93-5p, hsa-miR-4433b-3p, hsa-miR-627-5p, hsa-miR-4275, hsa-miR-6870-3p, hsa-miR-7161-5p, hsa-miR-548at-5p,
hsa-miR-4460, hsa-miR-186-3p, hsa-miR-4727-3p, hsa-miR-20a-5p, hsa-miR-150-5p, hsa-miR-548az-3p, hsa-miR-4772-3p, hsa-miR-548aq-3p, hsa-miR-17-5p, hsa-miR-320a-3p, hsa-miR-449a, hsa-miR-26b-5p, hsa-miR-302e, hsa-miR-1911-3p, hsa-miR-4757-5p, hsa-miR-619-5p, hsa-miR-302c-3p, hsa-miR-6778-3p, hsa-miR-33a-5p, hsa-miR-8081, hsa-miR-33b-5p, hsa-miR-34c-3p, hsa-miR-4778-3p, hsa-miR-3152-3p, hsa-miR-4284,
hsa-miR-6749-3p, hsa-miR-6506-5p, hsa-miR-6891-3p, hsa-miR-507, hsa-miR-561-3p, hsa-miR-1304-3p, hsa-miR-122-3p, hsa-miR-1179, hsa-miR-4793-5p, hsa-miR-181d-5p, hsa-miR-548x-3p, hsa-miR-557, hsa-miR-4731-5p, hsa-miR-4747-5p, hsa-miR-6881-3p, hsa-miR-4798-5p, hsa-miR-4424, hsa-let-7b-5p, hsa-miR-877-3p, hsa-miR-18a-3p, hsa-miR-6072, hsa-miR-6791-3p, hsa-let-7g-5p, hsa-let-7a-2-3p, hsa-miR-652-3p,
hsa-miR-5196-3p, hsa-miR-520c-3p, hsa-miR-324-3p, hsa-miR-4707-3p, hsa-miR-141-5p, hsa-miR-6744-3p, hsa-miR-181b-5p, hsa-miR-100-5p, hsa-miR-7-5p, hsa-miR-6727-3p, hsa-miR-642a-3p, hsa-miR-1200, hsa-miR-520h, hsa-miR-6741-3p, hsa-miR-4682, hsa-miR-6868-3p, hsa-miR-641
